Gene set: SIDT1-AS1
Species: Homo sapiens
Database: Enrichr library lncHUB lncRNA Co-Expression
Set type: genes whose expression correlates most with the named gene across public RNA-seq samples
Resource: https://amp.pharm.mssm.edu/lnchub/

Genes (100):
SPDYE16, NKTR, ATAD2B, MBD5, TAS2R3, GDAP2, SUMO4, RC3H1, ANKRD36, SPDYE5, HYCC2, NOTCH2NLA, UBN2, NEBL, VMP1, HAPSTR1, GPR18, PRSS48, ADAM20, PBOV1, ANKRD30A, USF3, CCDC7, PROX2, SREK1,
ANKRD61, KIAA0825, SLC9C1, SUGT1, INO80D, SHPRH, EBLN2, CCDC14, TRIM13, TYW5, ANKRD36B, RBM12B, INTS6, USP45, ATXN1, MAP3K2, OR14A2, ZNF587B, CXCL8, GCNT7, MYSM1, LNPEP, ZNF678, TAS2R31, LCOR,
ZBED6, TAS2R4, VPS13C, ZNF417, PHC3, CXCL5, OCLM, ZNF283, NFAT5, ZNF717, ARID2, PHIP, CD200R1L, GPR52, TAS2R19, TAS2R30, ZNF207, ZNF782, ZNF814, MON2, KMT2C, NUFIP2, TAS2R13, ASH1L, DNAH14,
TAS2R46, BRWD1, ZNF484, ZNF587, ANKAR, TAS2R20, SMG1, ZNF460, BDP1, ZMYM2, ARID1B, ZNF91, TAS2R50, MAK, DSPP, SPDYE1, DGKH, C11orf65, PUS7L, SPICE1, POU5F2, N4BP2L2, BIRC6, VPS13B, ZBTB37
